Disease: MGP-related spondyloepiphyseal dysplasia
Species: Homo sapiens
Database: GenCC gene-disease validity submissions
Identifier: MONDO:0971093

Genes (1):
- MGP (matrix Gla protein): supportive (autosomal dominant, Orphanet) PMID:37923733
